RP11-626G11.5
Homo sapiens, miEAA, NPInter mature

microRNAs (2):
- hsa-miR-433-3p
- hsa-miR-670-5p
